{diabetes mellitus, noninsulin-dependent}
Homo sapiens, Harmonizome dataset OMIM Gene-Disease Associations

Link: http://www.omim.org/entry/125853
Set type: phenotype
Association: gene-phenotype associations by literature evidence for phenotype-causing gene mutations
Measurement: association by literature curation

Genes (10):
- GCGR (glucagon receptor)
- HNF4A (hepatocyte nuclear factor 4 alpha)
- IRS1 (insulin receptor substrate 1)
- IRS2 (insulin receptor substrate 2)
- LIPC (lipase C, hepatic type)
- MAPK8IP1 (mitogen-activated protein kinase 8 interacting protein 1)
- NEUROD1 (neuronal differentiation 1)
- NIDDM3 (Noninsulin-dependent diabetes mellitus 3)
- NIDDM4 (Diabetes mellitus, noninsulin-dependent)
- SLC2A2 (solute carrier family 2 member 2)
